GOBP_MITOTIC_SPINDLE_MIDZONE_ASSEMBLY
Homo sapiens, MSigDB 2026.2.Hs, GO biological process

mitotic spindle midzone assembly

Exact source: GO:0051256

Members (11):
INCENP RACGAP1 BIRC5 KIF4A CDCA8 MAP10 AURKB AURKC KIF23 KIF4B PRC1
